# G-protein activated inward rectifier potassium channel activity (GO:0015467)

Organism: Mus musculus
Source: miEAA, GO Annotations indirect mature

microRNAs (6):
- mmu-miR-149-5p
- mmu-miR-223-3p
- mmu-miR-24-3p
- mmu-miR-297a-5p
- mmu-miR-30e-5p
- mmu-miR-340-5p
